Organism: Homo sapiens
Source: Enrichr library DSigDB
Set type: genes related to a drug: targets, kinase assay hits, perturbation signatures and literature links
Resource: http://tanlab.ucdenver.edu/DSigDB/DSigDBv1.0/

Genes (83):
- ABCC1 (ATP binding cassette subfamily C member 1 (ABCC1 blood group))
- ABCC2 (ATP binding cassette subfamily C member 2)
- AGRN (agrin)
- AHR (aryl hydrocarbon receptor)
- ALDH7A1 (aldehyde dehydrogenase 7 family member A1)
- ARID5B (AT-rich interaction domain 5B)
- ATAD5 (ATPase family AAA domain containing 5)
- BABAM2 (BRISC and BRCA1 A complex member 2)
- BCL2 (BCL2 apoptosis regulator)
- BCL2L1 (BCL2 like 1)
- CASP3 (caspase 3)
- CDH2 (cadherin 2)
- CDKN1A (cyclin dependent kinase inhibitor 1A)
- CKB (creatine kinase B)
- CYP19A1 (cytochrome P450 family 19 subfamily A member 1)
- CYP1A1 (cytochrome P450 family 1 subfamily A member 1)
- CYP1A2 (cytochrome P450 family 1 subfamily A member 2)
- CYP1B1 (cytochrome P450 family 1 subfamily B member 1)
- CYP27B1 (cytochrome P450 family 27 subfamily B member 1)
- CYP2C19 (cytochrome P450 family 2 subfamily C member 19)
- CYP2D6 (cytochrome P450 family 2 subfamily D member 6 (gene/pseudogene))
- CYP3A4 (cytochrome P450 family 3 subfamily A member 4)
- DERA (deoxyribose-phosphate aldolase)
- DRD5 (dopamine receptor D5)
- EIF5 (eukaryotic translation initiation factor 5)
- ENPP5 (ectonucleotide pyrophosphatase/phosphodiesterase family member 5)
- EPS15 (epidermal growth factor receptor pathway substrate 15)
- ESR1 (estrogen receptor 1)
- ESR2 (estrogen receptor 2)
- ESRRA (estrogen related receptor alpha)
- ESRRB (estrogen related receptor beta)
- ESRRG (estrogen related receptor gamma)
- FBL (fibrillarin rRNA 2'-O-methyltransferase)
- FGF22 (fibroblast growth factor 22)
- FOLR1 (folate receptor alpha)
- GM2A (ganglioside GM2 activator)
- GNAI3 (G protein subunit alpha i3)
- GPX1 (glutathione peroxidase 1)
- LDLRAD4 (low density lipoprotein receptor class A domain containing 4)
- LXN (latexin)
- MAPK1 (mitogen-activated protein kinase 1)
- MMP14 (matrix metallopeptidase 14)
- MMP2 (matrix metallopeptidase 2)
- MMP9 (matrix metallopeptidase 9)
- MT2A (metallothionein 2A)
- NDUFA5 (NADH:ubiquinone oxidoreductase subunit A5)
- NFE2L2 (NFE2 like bZIP transcription factor 2)
- NFKB1 (nuclear factor kappa B subunit 1)
- NONO (non-POU domain containing octamer binding)
- NPC1 (NPC intracellular cholesterol transporter 1)
- NR0B1 (nuclear receptor subfamily 0 group B member 1)
- NR1H4 (nuclear receptor subfamily 1 group H member 4)
- NR5A1 (nuclear receptor subfamily 5 group A member 1)
- PARP1 (poly(ADP-ribose) polymerase 1)
- PFDN5 (prefoldin subunit 5)
- PGR (progesterone receptor)
- PLAUR (plasminogen activator, urokinase receptor)
- PNRC1 (proline rich nuclear receptor coactivator 1)
- PPARG (peroxisome proliferator activated receptor gamma)
- RAB9A (RAB9A, member RAS oncogene family)
- RABL6 (RAB, member RAS oncogene family like 6)
- RELA (RELA proto-oncogene, NF-kB subunit)
- RIF1 (replication timing regulatory factor 1)
- RPUSD3 (RNA pseudouridine synthase D3)
- SH3GL1 (SH3 domain containing GRB2 like 1, endophilin A2)
- SLC25A3 (solute carrier family 25 member 3)
- SMN1 (survival of motor neuron 1, telomeric)
- SMN2 (survival of motor neuron 2, centromeric)
- SRSF1 (serine and arginine rich splicing factor 1)
- STAT1 (signal transducer and activator of transcription 1)
- SUSD6 (sushi domain containing 6)
- TMEM191A (transmembrane protein 191A (pseudogene))
- TNFRSF21 (TNF receptor superfamily member 21)
- TUBB (tubulin beta class I)
- UBE2D2 (ubiquitin conjugating enzyme E2 D2)
- UGT1A1 (UDP glucuronosyltransferase family 1 member A1)
- UGT1A10 (UDP glucuronosyltransferase family 1 member A10)
- UGT1A7 (UDP glucuronosyltransferase family 1 member A7)
- UGT1A8 (UDP glucuronosyltransferase family 1 member A8)
- UGT1A9 (UDP glucuronosyltransferase family 1 member A9)
- WDR74 (WD repeat domain 74)
- WEE1 (WEE1 G2 checkpoint kinase)
- WWC2 (WW and C2 domain containing 2)

Set: biochanin A CTD 00000149
